Organism: Schizosaccharomyces pombe
Source: PomBase single-locus phenotype annotations

Genes whose perturbation gives this phenotype (2):
- avt5 (vacuolar amino acid transmembrane transporter Avt5): avt5delta (deletion, Substance quantification) PMID:20388511
- pho1 (extracellular acid phosphatase Pho1): pho1-272 (unknown, Enzyme assay data) PMID:3447747; pho1-118 (unknown, Enzyme assay data) PMID:3447747; pho1-187 (unknown, Enzyme assay data) PMID:3447747; 7 more

Phenotype: decreased tyrosine import
A cellular process phenotype observed in the vegetative growth phase of the life cycle in which the import of tyrosine into the cell occurs to a lower extent than normal.
Identifier: FYPO:0001068
Synonyms: decreased L-tyrosine import; decreased L-tyrosine import across plasma membrane; decreased tyrosine import during vegetative growth; decreased tyrosine import into cell; decreased tyrosine uptake; reduced tyrosine import
Parent terms: is a abnormal tyrosine import; is a decreased amino acid import during vegetative growth
